Set: Increased pre-B Cell Number MP:0003132
Species: Mus musculus
Database: Enrichr library MGI Mammalian Phenotype Level 4 2024
Set type: genes associated with a phenotype
Resource: http://www.informatics.jax.org/

Genes (24):
- Bcl2 (B cell leukemia/lymphoma 2)
- Blnk (B cell linker)
- Bmf (BCL2 modifying factor)
- Cd72 (CD72 antigen)
- Cd79a (CD79A antigen (immunoglobulin-associated alpha))
- Cdh17 (cadherin 17)
- Esr2 (estrogen receptor 2 (beta))
- Fes (Fes proto-oncogene, tyrosine kinase)
- Fshr (follicle stimulating hormone receptor)
- Igkc (immunoglobulin kappa constant)
- Ikzf1 (IKAROS family zinc finger 1)
- Ikzf3 (IKAROS family zinc finger 3)
- Il2 (interleukin 2)
- Mtss1 (MTSS I-BAR domain containing 1)
- Nfkbia (nuclear factor of kappa light polypeptide gene enhancer in B cells inhibitor, alpha)
- Plcg2 (phospholipase C, gamma 2)
- Pnp (purine-nucleoside phosphorylase)
- Ptpn2 (protein tyrosine phosphatase, non-receptor type 2)
- Sh3bp2 (SH3-domain binding protein 2)
- Siglecg (sialic acid binding Ig-like lectin G)
- Son (Son DNA binding protein)
- Ssbp2 (single-stranded DNA binding protein 2)
- St6galnac2 (ST6 (alpha-N-acetyl-neuraminyl-2,3-beta-galactosyl-1,3)-N-acetylgalactosaminide alpha-2,6-sialyltransferase 2)
- Vpreb1a (V-set pre-B cell surrogate light chain 1A)
